# PRMT5-AS1

Organism: Homo sapiens
Source: Enrichr library lncHUB lncRNA Co-Expression
Set type: genes whose expression correlates most with the named gene across public RNA-seq samples
Resource: https://amp.pharm.mssm.edu/lnchub/

Genes (100):
DAD1, EIF4A3, PDCD2L, SNRPC, APEX1, NUP37, EIF2B3, MRPL11, GRWD1, EIF2S1, ALKBH1, MRPL52, RBM23, POC1A, RPS29, CDT1, CDKN3, POLD2, RUVBL1, SLX9, EIF5AL1, CCT4, CDC45, C1QBP, SENP3,
SUPT16H, C14orf119, RRP1, RAD51, TEDC2, LRR1, CCNB2, SNRNP40, CCNB1, CKS1B, EIF4A1, PSMC1, CDC20, DDX28, PES1, AHSA1, MED27, LSM2, PSMB5, RBM14-RBM4, DLGAP5, PSMA6, RNASEH2A, PARP2, EXOSC2,
RANBP1, WRAP53, GEMIN2, TIMM9, NOC4L, SENP3-EIF4A1, FKBPL, TOX4, MRPL37, BIRC5, RRP9, PPAN, TWNK, SNRPD1, PRMT5, RAN, CDCA4, CDCA5, RNF31, FANCG, NPM3, EBNA1BP2, KIF2C, TRAIP, NGDN,
NEDD8-MDP1, FEN1, ALYREF, STOML2, TEDC1, NEDD8, RPUSD2, CCT7, VRK1, AURKB, ATAD3A, IPO4, NTMT1, NOP56, FARSA, WDR4, NLE1, DRG1, POLE2, TIPIN, REXO4, MRTO4, ADSL, DTYMK, BOP1
